Mouse Motor Cortex-cluster-Aqp4+ Gfap+ Astrocyte
Mus musculus, Enrichr library Azimuth 2023

Set type: marker genes of a cell type
Resource: https://azimuth.hubmapconsortium.org/

Genes (9):
- Slc1a2 (solute carrier family 1 (glial high affinity glutamate transporter), member 2)
- Slc1a3 (solute carrier family 1 (glial high affinity glutamate transporter), member 3)
- Fxyd6 (FXYD domain-containing ion transport regulator 6)
- Myoc (myocilin)
- Gfap (glial fibrillary acidic protein)
- Apoe (apolipoprotein E)
- Slc6a6 (solute carrier family 6 (neurotransmitter transporter, taurine), member 6)
- Aqp4 (aquaporin 4)
- Nrp2 (neuropilin 2)
